Hypomagnesemia
Homo sapiens, Human Phenotype Ontology gene annotations

The concentration of magnesium in the blood circulation is below the lower limit of normal.

Identifier: HP:0002917
Synonyms: Decreased magnesium(2+) concentration; Decreased magnesium(2+) level; Decreased magnesium(2+) level in blood; Low blood magnesium levels; Low blood Mg levels; Reduced magnesium(2+) concentration
Parent terms: is a Abnormal circulating magnesium concentration

Genes with this phenotype in their diseases (30):
- ATP1A1 (ATPase Na+/K+ transporting subunit alpha 1): Primary hypomagnesemia-refractory seizures-intellectual disability syndrome (ORPHA:564178, frequent); hypomagnesemia, seizures, and impaired intellectual development 2 (OMIM:618314, 3/3)
- BSND (barttin CLCNK type accessory subunit beta): Bartter syndrome type 4 (ORPHA:89938, frequent)
- CACNA1S (calcium voltage-gated channel subunit alpha1 S): Thyrotoxic periodic paralysis (ORPHA:79102, very frequent)
- CASR (calcium sensing receptor): Autosomal dominant hypocalcemia (ORPHA:428, frequent); autosomal dominant hypocalcemia 1 (OMIM:601198, 16/20)
- CLCNKA (chloride voltage-gated channel Ka): Bartter syndrome type 4 (ORPHA:89938, frequent)
- CLCNKB (chloride voltage-gated channel Kb): Bartter syndrome type 4 (ORPHA:89938, frequent); Gitelman syndrome (ORPHA:358, frequent)
- CLDN16 (claudin 16): renal hypomagnesemia 3 (OMIM:248250, 33/34)
- CLDN19 (claudin 19): renal hypomagnesemia 5 with ocular involvement (OMIM:248190, 12/12)
- CNNM2 (cyclin and CBS domain divalent metal cation transport mediator 2): renal hypomagnesemia 6 (OMIM:613882, 4/4); hypomagnesemia, seizures, and impaired intellectual development 1 (OMIM:616418, 6/6)
- CTNS (cystinosin, lysosomal cystine transporter): nephropathic cystinosis (OMIM:219800, 2/2)
- DBH (dopamine beta-hydroxylase): orthostatic hypotension 1 (OMIM:223360, 2/6)
- EGF (epidermal growth factor): renal hypomagnesemia 4 (OMIM:611718, 2/2)
- FOXP3 (forkhead box P3): Immune dysregulation-polyendocrinopathy-enteropathy-X-linked syndrome (ORPHA:37042, occasional)
- FXYD2 (FXYD domain containing ion transport regulator 2): renal hypomagnesemia 2 (OMIM:154020, 6/6)
- GABRA3 (gamma-aminobutyric acid type A receptor subunit alpha3): Thyrotoxic periodic paralysis (ORPHA:79102, very frequent)
- GCM2 (GCM transcription factor 2): Familial isolated hypoparathyroidism due to agenesis of parathyroid gland (ORPHA:2239, occasional)
- GNA11 (G protein subunit alpha 11): Autosomal dominant hypocalcemia (ORPHA:428, frequent)
- GNB2 (G protein subunit beta 2): neurodevelopmental disorder with hypotonia and dysmorphic facies (OMIM:619503, 1/12)
- KCNJ1 (potassium inwardly rectifying channel subfamily J member 1): Bartter disease type 2 (OMIM:241200, occasional)
- KCNJ10 (potassium inwardly rectifying channel subfamily J member 10): EAST syndrome (OMIM:612780, 5/5); EAST syndrome (ORPHA:199343, very frequent)
- KCNJ18 (potassium inwardly rectifying channel subfamily J member 18): Thyrotoxic periodic paralysis (ORPHA:79102, very frequent)
- PCBD1 (pterin-4 alpha-carbinolamine dehydratase 1): Pterin-4 alpha-carbinolamine dehydratase deficiency (ORPHA:1578, occasional)
- PLVAP (plasmalemma vesicle associated protein): diarrhea 10, protein-losing enteropathy type (OMIM:618183)
- POLRMT (RNA polymerase mitochondrial): combined oxidative phosphorylation deficiency 55 (OMIM:619743, 1/8)
- RRAGD (Ras related GTP binding D): Kidney tubulopathy-dilated cardiomyopathy syndrome (ORPHA:73224, very frequent); hypomagnesemia 7, renal, with or without dilated cardiomyopathy (OMIM:620152, 9/9)
- SARS2 (seryl-tRNA synthetase 2, mitochondrial): hyperuricemia-pulmonary hypertension-renal failure-alkalosis syndrome (OMIM:613845, 3/3)
- SLC12A3 (solute carrier family 12 member 3): Gitelman syndrome (OMIM:263800); Gitelman syndrome (ORPHA:358, frequent)
- TBCE (tubulin folding cofactor E): autosomal recessive Kenny-Caffey syndrome (OMIM:244460)
- TIAM1 (TIAM Rac1 associated GEF 1): neurodevelopmental disorder with language delay and seizures (OMIM:619908, 1/4)
- TRPM6 (transient receptor potential cation channel subfamily M member 6): intestinal hypomagnesemia 1 (OMIM:602014, 5/5)

Genes in whose patients this phenotype was looked for and not seen (1):
- SLC12A1 (solute carrier family 12 member 1): Bartter disease type 1 (OMIM:601678, 0/5)
